Organism: Homo sapiens
Source: MSigDB 2026.2.Hs, GO biological process

Members (10):
- PAK1 (p21 (RAC1) activated kinase 1)
- FOXA1 (forkhead box A1)
- HDAC2 (histone deacetylase 2)
- HDAC6 (histone deacetylase 6)
- PAGR1 (PAXIP1 associated glutamate rich protein 1)
- HDAC1 (histone deacetylase 1)
- PARP1 (poly(ADP-ribose) polymerase 1)
- KMT2D (lysine methyltransferase 2D)
- WBP2 (WW domain binding protein 2)
- SRARP (steroid receptor associated and regulated protein)

Set: GOBP_POSITIVE_REGULATION_OF_INTRACELLULAR_ESTROGEN_RECEPTOR_SIGNALING_PATHWAY
positive regulation of intracellular estrogen receptor signaling pathway
Exact source: GO:0033148
